# phosphatidylethanolamine floppase activity

Organism: Candida tropicalis MYA-3404
Source: Gene Ontology annotations
Aspect: molecular function
Evidence codes: IEA electronic annotation

Catalysis of the movement of phosphatidylethanolamine from the cytosolic to the exoplasmic leaflet of a membrane, using energy from the hydrolysis of ATP.

Genes annotated directly (2):
- CTRG_02336 (multidrug resistance protein CDR1): enables, IEA
- CTRG_02606 (pleiotropic drug resistance family ABC transporter): enables, IEA

Identifier: GO:0140341
Synonyms: phosphatidylethanolamine floppase activity (cytosolic to exoplasmic leaflet)
Parent terms: is a floppase activity
